Organism: Drosophila melanogaster
Source: Alliance of Genome Resources disease annotations
Evidence codes: IEA electronic annotation

Associated genes (1):
- shot (short stop): implicated via orthology, IEA based on DST (Hsa)

Disease: congenital myopathy 29
A congenital myopathy characterized by hypotonia, distal joint contractures, and early respiratory and feeding difficulties that has material basis in homozygous or compound heterozygous mutation in the dystonin gene on chromosome 6p12.
Identifier: DOID:0061260
Synonyms: congenital myopathy 28 with contractures; congenital myopathy 29 with contractures
Parent terms: is a autosomal recessive disease; is a congenital myopathy
